GO term: mRNA N6-methyladenosine dioxygenase activity
Species: Macaca mulatta
Database: Gene Ontology annotations
Description: Catalysis of the oxidative demethylation of N6-methyladenosine RNA, with concomitant decarboxylation of 2-oxoglutarate and releases oxidized methyl group on N6-methyladenosine as formaldehyde.
Identifier: GO:1990931
Synonyms: mRNA N(6)-methyladenine demethylase; mRNA N(6)-methyladenosine dioxygenase activity
Parent terms: is a oxidative RNA demethylase activity
Aspect: molecular function
Evidence codes: IBA biological aspect of ancestor; IEA electronic annotation

Genes annotated directly (4):
- ALKBH5 (alkB homolog 5, RNA demethylase): enables, IEA; IBA
- FTO (FTO alpha-ketoglutarate dependent dioxygenase): enables, IEA; IBA
- METTL3 (methyltransferase 3, N6-adenosine-methyltransferase complex catalytic subunit): contributes to, IEA
- METTL4 (methyltransferase 4, N6-adenosine): contributes to, IEA
